Organism: Candida parapsilosis CDC317
Source: Gene Ontology annotations
Aspect: molecular function
Evidence codes: IEA electronic annotation

Genes annotated directly (2):
- CPAR2_803900 (uncharacterized protein): enables, IEA
- RPD31 (histone deacetylase): enables, IEA

GO term: histone H4K16 deacetylase activity, hydrolytic mechanism
Catalysis of the reaction: histone H4 N6-acetyl-L-lysine (position 16) + H2O = histone H4 L-lysine (position 16) + acetate. This reaction represents the removal of an acetyl group from lysine at position 16 of the histone H4 protein.
Identifier: GO:0034739
Synonyms: histone deacetylase activity (H4-K16 specific); histone H4-K16 deacetylase activity
Parent terms: is a histone H4K deacetylase activity; is a histone deacetylase activity, hydrolytic mechanism
